Organism: Homo sapiens
Source: Orphanet rare diseases and associated genes

Associated genes (1):
- MED12 (mediator complex subunit 12): disease-causing germline mutation(s), PMID:23395478

Disease: Blepharophimosis-intellectual disability syndrome, MKB type
A rare, X-linked, syndromic, intellectual disability disorder affecting only boys and characterized by global development delay with little or no speech, urogenital abnormalities, including scrotal hypoplasia, micro penis, and cryptorchidism, autistic behavior, and facial dysmorphism. Most typical facial features are ptosis, blepharophimosis, a bulbous nasal tip, a long philtrum, and maxillar hypoplasia with full cheeks. Other variable features include microcephaly, hearing loss, dental anomalies, and hyperextensible joints.
Identifier: ORPHA:293707
Parent terms: is a Blepharophimosis-intellectual disability syndrome
